Organism: Xenopus tropicalis
Source: Gene Ontology annotations
Aspect: molecular function
Evidence codes: IEA electronic annotation

Genes annotated directly (3):
- gatb (glutamyl-tRNA(Gln) amidotransferase, subunit B): enables, IEA
- qrsl1 (QRSL1, glutaminyl-tRNA amidotransferase subunit A): enables, IEA
- gatc (glutamyl-tRNA(Gln) amidotransferase, subunit C): enables, IEA

Further genes annotated to more specific terms (6):
asns, cad, cps1, gmps, nadsyn1, pfas

GO term: carbon-nitrogen ligase activity, with glutamine as amido-N-donor
Catalysis of the transfer of the amide nitrogen of glutamine to a substrate. Usually composed of two subunits or domains, one that first hydrolyzes glutamine, and then transfers the resulting ammonia to the second subunit (or domain), where it acts as a source of nitrogen.
Identifier: GO:0016884
Parent terms: is a ligase activity, forming carbon-nitrogen bonds
Child terms with annotated genes: GMP synthase (glutamine-hydrolyzing) activity (1); NAD+ synthase (glutamine-hydrolyzing) activity (1); asparagine synthase (glutamine-hydrolyzing) activity (1); carbamoyl-phosphate synthase (glutamine-hydrolyzing) activity (2); phosphoribosylformylglycinamidine synthase activity (1); glutaminyl-tRNA synthase (glutamine-hydrolyzing) activity (3)
